aromatic compound catabolic process
Homo sapiens, Harmonizome dataset GO Biological Process Annotations 2023

The chemical reactions and pathways resulting in the breakdown of aromatic compounds, any substance containing an aromatic carbon ring. (Gene Ontology, GO_0019439)

Link: http://amigo.geneontology.org/amigo/term/GO_0019439
Set type: biological process
Association: gene-biological process associations from curated gene annotations
Measurement: association by literature curation

Genes (8):
ACAA1, CYP2F1, EPHX2, PDXP, PON1, PON2, PON3, TET2
